Organism: Mus musculus (genes given as human orthologs)
Source: Harmonizome dataset MPO Gene-Phenotype Associations
Set type: phenotype
Association: gene-phenotype associations from phenotyping studies of knockout mice
Measurement: association by various assays depending on phenotype

Genes (10):
PCDH17 SYN2 BSN CNR1 STX1A TRPV1 SHANK3 ADORA1 PRKACB UNC13A

Set: decreased synaptic depression
decrease in the duration of the reduction of effectiveness of synaptic connections between neurons and target after repetitive stimulation (Mammalian Phenotype Ontology, MP_0002917)
Link: http://www.informatics.jax.org/searches/Phat.cgi?id=MP:0002917
